Organism: Canis lupus familiaris
Source: Gene Ontology annotations
Aspect: biological process
Evidence codes: IEA electronic annotation; ISS sequence or structural similarity

Genes annotated directly (1):
- MYH9 (myosin heavy chain 9): involved in, IEA; ISS (has input UniProtKB:P13020)

GO term: negative regulation of actin filament severing
Any process that stops, prevents or reduces the frequency, rate or extent of actin filament severing.
Identifier: GO:1903919
Synonyms: down regulation of actin filament severing; down regulation of F-actin severing; down-regulation of actin filament severing; down-regulation of F-actin severing; downregulation of actin filament severing; downregulation of F-actin severing
Parent terms: is a negative regulation of cellular process; is a regulation of actin filament severing
Regulates: negatively regulates actin filament severing
